endocytosis, site selection
Schizosaccharomyces pombe, Gene Ontology annotations

The process of selecting and or marking the position where endocytosis will occur.

Identifier: GO:0120207
Parent terms: is a protein localization to cell periphery; part of endocytosis
Aspect: biological process
Evidence codes: IMP mutant phenotype

Genes annotated directly (3):
- pos1 (protein Pos1): involved in, IMP PMID:40931936
- spa2 (GTPase-activating protein): involved in, IMP (occurs in cell cortex of cell tip) PMID:40931936
- ync13 (Munc family exocytic/endocytic regulator Ync13): involved in, IMP (happens during mitotic cytokinesis) PMID:30044717
